Organism: Aspergillus nidulans FGSC A4
Source: Gene Ontology annotations
Aspect: biological process
Evidence codes: IEA electronic annotation

Genes annotated directly (1):
- ANIA_01237 (recombinase RAD51): involved in, IEA

GO term: recombinational interstrand cross-link repair
Removal of a DNA interstrand crosslink (a covalent attachment of DNA bases on opposite strands of the DNA) and restoration of the DNA by a mechanism that involves the exchange, reciprocal or nonreciprocal, of genetic material between the broken DNA molecule and a homologous DNA region.
Identifier: GO:0036298
Synonyms: recombination-dependent interstrand cross-link repair
Parent terms: is a recombinational repair; is a interstrand cross-link repair
